GO term: regulation of short-term neuronal synaptic plasticity
Species: Mus musculus
Database: Gene Ontology annotations
Description: A process that modulates short-term neuronal synaptic plasticity, the ability of neuronal synapses to change in the short-term as circumstances require. Short-term neuronal synaptic plasticity generally involves increasing or decreasing synaptic sensitivity.
Identifier: GO:0048172
Parent terms: is a regulation of neuronal synaptic plasticity
Child terms with annotated genes: negative regulation of short-term neuronal synaptic plasticity (1)
Aspect: biological process
Evidence codes: IBA biological aspect of ancestor; IDA direct assay; IEA electronic annotation; IMP mutant phenotype; ISO sequence orthology; ISS sequence or structural similarity; TAS traceable author statement

Genes annotated directly (20):
- Shisa6 (shisa family member 6): involved in, IBA
- Unc13b (unc-13 homolog B): acts upstream of or within, IMP PMID:11832228 | involved in, IMP (occurs in hippocampal mossy fiber; occurs in hippocampal pyramidal neuron; occurs in CA3 field of hippocampus) PMID:19700493; IEA
- Grik2 (glutamate receptor, ionotropic, kainate 2 (beta 2)): acts upstream of or within, IMP PMID:11182092 | involved in, IEA; ISO
- Shisa9 (shisa family member 9): involved in, IDA PMID:20185686; IBA
- Slc4a10 (solute carrier family 4, sodium bicarbonate cotransporter-like, member 10): involved in, IMP PMID:26136660
- Slc8a2 (solute carrier family 8 (sodium/calcium exchanger), member 2): involved in, IMP PMID:12818181
- Grik1 (glutamate receptor, ionotropic, kainate 1): involved in, TAS PMID:15537878; ISO
- Rab3gap1 (RAB3 GTPase activating protein subunit 1): involved in, IMP (occurs in CA1 field of hippocampus) PMID:16782817
- Rab3a (RAB3A, member RAS oncogene family): involved in, IMP (occurs in hippocampal neuron) PMID:9194562
- Ppfia3 (protein tyrosine phosphatase, receptor type, f polypeptide (PTPRF), interacting protein (liprin), alpha 3): involved in, ISS; ISO
- Syngr1 (synaptogyrin 1): involved in, IMP PMID:10595519
- Cln3 (CLN3 lysosomal/endosomal transmembrane protein, battenin): involved in, IMP PMID:29135436; IMP PMID:29780879
- Bdnf (brain derived neurotrophic factor): involved in, ISO
- Unc13a (unc-13 homolog A): acts upstream of or within, IMP PMID:11832228 | involved in, IEA
- Atp1a3 (ATPase, Na+/K+ transporting, alpha 3 polypeptide): acts upstream of or within, IMP PMID:25523819
- Syp (synaptophysin): involved in, IMP PMID:10595519
- Gsg1l (GSG1-like): acts upstream of or within, IMP (occurs in thalamus) PMID:32697982
- Kmt2a (lysine (K)-specific methyltransferase 2A): acts upstream of or within, IMP PMID:25834037
- Syn1 (synapsin I): involved in, TAS PMID:15217342
- Shisa8 (shisa family member 8): involved in, IBA

Further genes annotated to more specific terms (1):
Syt4
